Phenotype: Absent circulating kappa chain-bearing immunoglobulin
Species: Homo sapiens
Database: Human Phenotype Ontology gene annotations
Description: Nondetectable kappa chain in the blood circulation.
Identifier: HP:6000261
Parent terms: is a Abnormal circulating immunoglobulin concentration

Genes with this phenotype in their diseases (1):
- IGKC (immunoglobulin kappa constant): IMMUNOGLOBULIN KAPPA LIGHT CHAIN DEFICIENCY (OMIM:614102, 1/1)
